negative regulation of dna repair
Homo sapiens, Harmonizome dataset GO Biological Process Annotations 2015

Any process that stops, prevents, or reduces the frequency, rate or extent of DNA repair. (Gene Ontology, GO_0045738)

Link: http://amigo.geneontology.org/amigo/term/GO:0045738
Set type: biological process

Genes (9):
- OTUB1 (OTU deubiquitinase, ubiquitin aldehyde binding 1)
- TRIP12 (thyroid hormone receptor interactor 12)
- TWIST1 (twist family bHLH transcription factor 1)
- UBR5 (ubiquitin protein ligase E3 component n-recognin 5)
- HMGA2 (high mobility group AT-hook 2)
- POLQ (DNA polymerase theta)
- RPS3 (ribosomal protein S3)
- RNF169 (ring finger protein 169)
- PARPBP (PARP1 binding protein)
